Organism: Rattus norvegicus
Source: miEAA, GO Annotations indirect mature

microRNAs (1):
- rno-miR-24-3p

microRNA set: phosphatidylinositol-5-phosphate binding (GO:0010314)
